nucleoside triphosphate biosynthetic process
Xenopus tropicalis, Gene Ontology annotations

The chemical reactions and pathways resulting in the formation of a nucleoside triphosphate, a compound consisting of a nucleobase linked to a deoxyribose or ribose sugar esterified with triphosphate on the sugar.

Identifier: GO:0009142
Synonyms: nucleoside triphosphate anabolism; nucleoside triphosphate biosynthesis; nucleoside triphosphate formation; nucleoside triphosphate synthesis
Parent terms: is a biosynthetic process; is a nucleoside triphosphate metabolic process
Child terms with annotated genes: GTP biosynthetic process (9); UTP biosynthetic process (7); CTP biosynthetic process (13); ATP biosynthetic process (19)
Aspect: biological process
Evidence codes: IBA biological aspect of ancestor; IEA electronic annotation

Genes annotated directly (1):
- ak1 (adenylate kinase 1): acts upstream of or within, IEA

Genes annotated directly: involved in, IBA (5):
- ak4 (adenylate kinase 4)
- ak3 (adenylate kinase 3)
- nme2 (NME/NM23 nucleoside diphosphate kinase 2)
- nme3 (NME/NM23 nucleoside diphosphate kinase 3)
- nme4 (NME/NM23 nucleoside diphosphate kinase 4)

Further genes annotated to more specific terms (31):
uckl1 uck1 atp5f1d nme9 atp5pd mt-atp8 nme7 nudt2 mt-atp6 atp5mc2 atp5f1b ATP6 atp5me nme6 atp5pb LOC116407971 atp5mf atp5pf atp5mg ctps1 atp5f1a impdh1 atp5mc3 atp5f1e ctps2
nme5 atp5f1c uck2 impdh2 mtnap1 atp5po
